Organism: Homo sapiens
Source: Enrichr library Rare Diseases GeneRIF Gene Lists
Set type: genes associated with a disease
Resource: https://www.ncbi.nlm.nih.gov/gene/about-generif

Genes (268):
ABL1, ACP1, AKT1, ARHGAP45, ARNT, ATM, ATR, B3GAT1, BAX, BCL11A, BCL11B, BCL2, BCL2L1, BCL2L11, BCL3, BCL6, BCR, BIRC5, BMP6, BRAF, BTK, CAV1, CBY1, CCL22, CCL3,
CCL4, CCNE1, CCNE2, CCR2, CCR9, CD160, CD19, CD1C, CD1D, CD200, CD226, CD247, CD27, CD274, CD28, CD37, CD38, CD4, CD40, CD40LG, CD5, CD52, CD70, CD79B, CD86,
CD8A, CDKN2A, CENPM, CHEK1, CLU, CRTC3, CSF2, CTAG1B, CTLA4, CTNNB1, CXCL10, CXCL12, CXCL9, CXCR3, CXCR5, CYP1A1, CYP2C19, CYP2C9, CYP2D6, DEK, EIF2AK2, ELANE, EN2, ENO2, ENTPD1,
ETV6, FAS, FASLG, FBXW7, FCER1G, FCER2, FCRL6, FGFR1, FGFR1OP2, FLT3, FMOD, FOXP3, FYN, GALNT11, GLUL, GNLY, GPNMB, GSTM1, GSTT1, GZMB, HES1, HGF, HIF1A, HLA-A, HLA-B,
HLA-C, HLA-DOA, HLA-DPB1, HLA-DQB1, HLA-DRB1, HLA-G, HMGN2, HMMR, HRK, ICOS, IFNA1, IFNB1, IFNG, IFNGR1, IFNGR2, IGH, IKZF1, IKZF2, IKZF3, IL15, IL15RA, IL17A, IL17F, IL2, IL21,
IL2RA, IL2RG, IL33, IL3RA, IL4, IL4R, IL5, IL7, IL7R, IRF3, IRF4, IRF5, ITGB2, JAK1, JAK2, JAM3, JUN, KCNIP3, KIR2DL5A, KIR2DS1, KIR2DS2, KIR2DS3, KIR2DS5, KIR3DL1, KIR3DS1,
KLRC1, KLRD1, KLRG1, KLRK1, KMT2A, KRAS, LAG3, LCK, LCP2, LEF1, LEP, LILRB4, LMO2, MAGI1, MAPK14, MCL1, MCTS1, MDFIC, MECOM, MET, MIR34A, MIR484, MITF, MS4A1, MTHFR,
MTRR, MYC, MYCN, NAT2, NCAM1, NCR3, NFKB1, NFKB2, NFKBIE, NKX2-5, NOTCH1, NOTCH2, NQO1, NRAS, P2RX5, PCDH10, PCM1, PDCD1, PDCD1LG2, PDGFRA, PELI1, PI4K2B, PIAS1, PIK3CA, PLAUR,
PLSCR1, PMAIP1, PPP1R1B, PRAME, PRDM1, PRKCB, PRKCH, PRTN3, PSCA, PTK2B, PTPN2, PTPN6, PTPRJ, PTPRO, RAET1E, REL, RHD, RHOH, ROR1, RPS6KA2, RTN4, S100A8, SERPINA9, SIGLEC1, SIRT1,
SLC22A8, SLC29A1, SLC2A1, SLC4A1, SLC7A4, SOCS5, SOX11, SPANXB1, SPI1, SRSF1, STAT1, STAT3, STAT5A, STAT5B, SYK, SYNJ2, TCF7L2, TCL1A, TERT, TGFB1, TLR4, TLR7, TLR9, TNF, TNFRSF13C,
TNFRSF25, TNFRSF4, TNFRSF8, TNFSF13, TNFSF13B, TNFSF15, TP53, TRB, TRD, TRG, TRIB2, TYMS, VDR, VENTX, WNT5A, WT1, XAGE1B, ZAP70

Set: Leukemia T-cell chronic
